Organism: Rattus norvegicus (genes given as human orthologs)
Source: Harmonizome dataset MoTrPAC Rat Endurance Exercise Training
Set type: tissue sample
Association: gene-tissue sample association by differential expression of gene across tissue samples
Measurement: gene expression by RNA-seq

High expression (5):
PKLR ALDH18A1 PARM1 KLHL22 GNS

Low expression (2):
C3, MBOAT7

Set: t53-cortex_female_1w
rat tissue sample identified by [tissue]_[sex]_[age in weeks] (Molecular Transducers of Physical Activity Consortium)
